Organism: Rattus norvegicus
Source: Rat Genome Database disease ontology annotations
Evidence codes: ISO sequence orthology

Genes annotated directly (1):
- Cnot1 (CCR4-NOT transcription complex, subunit 1): ISO from OMIM; ISO from ClinVar PMID:25299611

Disease: holoprosencephaly 12
A holoprosencephaly that is characterized by abnormal separation of the embryonic forebrain resulting in dysmorphic facial features and often, but not always, impaired neurologic development and that has material basis in heterozygous mutation in the CNOT1 gene on chromosome 16q21.
Identifier: DOID:0081398
Synonyms: holoprosencephaly 12, with or without pancreatic agenesis; HPE12
Parent terms: is a autosomal dominant disease; is a holoprosencephaly
